Disease: Neonatal hepatitis
Species: Homo sapiens
Database: DisGeNET, all sources
UMLS: C0027613
Class: Disease or Syndrome

Score 0.1 to 0.3 (4):
AMACR, VPS33B, VIPAS39, HSD3B7

Score below 0.1, mostly text-mined (17):
- SERPINA1 (serpin family A member 1)
- SLC25A13 (solute carrier family 25 member 13)
- TGFB1 (transforming growth factor beta 1)
- GOLM1 (golgi membrane protein 1)
- AFP (alpha fetoprotein)
- CCN2 (cellular communication network factor 2)
- EGFR (epidermal growth factor receptor)
- HGF (hepatocyte growth factor)
- IGHMBP2 (immunoglobulin mu DNA binding protein 2)
- PCNA (proliferating cell nuclear antigen)
- ATP8B1 (ATPase phospholipid transporting 8B1)
- SPINT1 (serine peptidase inhibitor, Kunitz type 1)
- SPP1 (secreted phosphoprotein 1)
- TFAM (transcription factor A, mitochondrial)
- TGFA (transforming growth factor alpha)
- H3-4 (H3.4 histone, cluster member)
- ABCB11 (ATP binding cassette subfamily B member 11)
